Organism: Homo sapiens
Source: GeneSigDB
Tissue: Lung
Study organism: Human
Platform: affy_U133Plus2
Source paper: PMID 18593933, Table1b1

Genes (20):
- CKAP4 (cytoskeleton associated protein 4)
- ZFP36L1 (ZFP36 like 1 zinc finger CCCH-type)
- MT1G (metallothionein 1G)
- PAPPA (pappalysin 1)
- CHML (CHM like Rab escort protein)
- SRGAP1 (SLIT-ROBO Rho GTPase activating protein 1)
- NPEPPS (aminopeptidase puromycin sensitive)
- FTX (FTX transcript, XIST regulator)
- SLC2A3 (solute carrier family 2 member 3)
- MT1H (metallothionein 1H)
- MT2A (metallothionein 2A)
- HSPA1B (heat shock protein family A (Hsp70) member 1B)
- MT1X (metallothionein 1X)
- FKBP5 (FKBP prolyl isomerase 5)
- SLC30A1 (solute carrier family 30 member 1)
- SLC26A2 (solute carrier family 26 member 2)
- MT1F (metallothionein 1F)
- SLC25A37 (solute carrier family 25 member 37)
- DENND11 (DENN domain containing 11)
- GLG1 (golgi glycoprotein 1)

Signature: Lung_Magda08_23genes
Table 1b. Transcriptional responses in xenografts treated with zinc ionophores
